Relations of Homo sapiens CYCS in MSigDB transcription factor motif sets, through Pathway Commons

CYCS has its expression controlled by ATP12A; CEBPG; NFIL3.